Organism: Mus musculus
Source: miEAA, GO Annotations indirect mature

microRNAs (20):
mmu-miR-467f, mmu-miR-30e-5p, mmu-miR-183-5p, mmu-miR-26a-5p, mmu-miR-466f-3p, mmu-miR-223-3p, mmu-miR-466p-5p, mmu-miR-466a-5p, mmu-miR-466k, mmu-miR-466d-5p, mmu-miR-466n-3p, mmu-miR-466e-5p, mmu-miR-17-5p, mmu-miR-541-5p, mmu-miR-1187, mmu-miR-181a-5p, mmu-miR-669m-3p, mmu-miR-466l-5p, mmu-miR-466i-5p, mmu-miR-19a-3p

microRNA set: cell migration involved in gastrulation (GO:0042074)
